# Cycling progenitors, Brain

Organism: Mus musculus
Source: singleCellBase
Tissue: Brain

Markers, PMID 32973039 (5):
- Cenpf (centromere protein F)
- Hmgb2 (high mobility group box 2)
- Mki67 (antigen identified by monoclonal antibody Ki 67)
- Top2a (topoisomerase (DNA) II alpha)
- Ube2c (ubiquitin-conjugating enzyme E2C)

Papers: Agonist-induced functional analysis and cell sorting associated with single-cell transcriptomics characterizes cell subtypes in normal and pathological brain
